childhood-onset dystonia with optic atrophy and basal ganglia abnormalities
Rattus norvegicus, Alliance of Genome Resources disease annotations

A dystonia that is characterized by characterized by onset of involuntary movements in the first decade of life and that has material basis in homozygous or compound heterozygous mutation in the MECR gene on chromosome 1p35. Optic atrophy develops around the same time or slightly later.

Identifier: DOID:0081419
Synonyms: DYSTONIA 29, CHILDHOOD-ONSET; DYT29; DYTOABG; MECR-related neurologic disorder; MEPAN syndrome; mitochondrial enoyl CoA reductase protein-associated neurodegeneration
Parent terms: is a autosomal recessive disease; is a dystonia; is a optic atrophy; is a basal ganglia disease
Evidence codes: IEA electronic annotation

Associated genes (1):
- Mecr (mitochondrial trans-2-enoyl-CoA reductase): implicated via orthology, IEA based on MECR (Hsa), Mecr (Dme)
